Cell type: Reticular Fibroblast, Skin
Species: Mus musculus
Database: CellMarker 2.0
Papers: Lef19 expression in fibroblasts maintains developmental potential in adult skin to regenerate wounds. eLife 2020 (PMID 32990218)
Tissue: Skin
Condition: normal

Marker genes (1):
- Dlk1 (delta like non-canonical Notch ligand 1): experiment (PMID 32990218)
